Organism: Mus musculus
Source: Enrichr library MGI Mammalian Phenotype 2017
Set type: genes associated with a phenotype

Genes (20):
Abcd2, Acp2, Cables1, Cacna2d2, Cav1, Cd81, Dner, Gfap, Hgs, Hgsnat, Igf2bp1, Ldlr, Lif, Mapk8ip3, Ncam1, Ndst1, Npc1, Plp1, Prkn, Ptpn6

Set: MP:0000952 abnormal CNS glial cell morphology
